Organism: Sus scrofa
Source: Gene Ontology annotations
Aspect: molecular function
Evidence codes: IBA biological aspect of ancestor; IEA electronic annotation

Genes annotated directly (2):
- ANGEL1 (angel homolog 1): enables, IBA; IEA
- ANGEL2 (angel homolog 2): enables, IBA; IEA

GO term: RNA 2',3'-cyclic phosphatase activity
Catalysis of the reaction: a 3'-end 2',3'-cyclophospho-ribonucleotide-RNA + 2 H2O = a 3'-end ribonucleotide-RNA + phosphate + H+.
Identifier: GO:0160272
Parent terms: is a phosphatase activity; is a catalytic activity, acting on RNA
